multiple familial trichoepithelioma 1
Drosophila melanogaster, Alliance of Genome Resources disease annotations

A facial dermatosis that has material basis in heterozygous mutation in the CYLD gene on chromosome 16q12.

Identifier: DOID:0061187
Synonyms: Brooke-Fordyce trichoepitheliomas; EAC; epithelioma adenoides cysticum of Brooke; hereditary multiple benign cystic epithelioma; MFT1
Parent terms: is a autosomal dominant disease; is a facial dermatosis
Evidence codes: IEA electronic annotation

Associated genes (1):
- CYLD (Cylindromatosis): implicated via orthology, IEA based on CYLD (Hsa)
